Organism: Homo sapiens
Source: DGIdb

Targets (6):
- ALOX5 (arachidonate 5-lipoxygenase): inhibitor; GuideToPharmacology
- ATXN2 (ataxin 2): DTC
- CNR2 (cannabinoid receptor 2): DTC
- GAA (alpha glucosidase): DTC
- RXRA (retinoid X receptor alpha): DTC
- SLC5A7 (solute carrier family 5 member 7): DTC

Compound: HONOKIOL
